# intellectual developmental disorder, autosomal dominant 46

Organism: Homo sapiens
Source: GenCC gene-disease validity submissions

Genes (1):
- KCNQ5 (potassium voltage-gated channel subfamily Q member 5): strong (autosomal dominant, Labcorp Genetics (formerly Invitae)) PMID:28669405 PMID:30525188; limited (autosomal dominant, G2P) PMID:28669405; strong (autosomal dominant, PanelApp Australia) PMID:28669405 PMID:30359776

Identifier: MONDO:0030911
